Structure: dorsal prostatic epithelium
Species: Mus musculus
Database: Alliance of Genome Resources curated wild-type expression
Identifier: EMAPA:29810
Parent terms: part of dorsal prostate gland; part of prostate epithelium
Child terms with annotated genes: basal epithelium of dorsal prostate (21)
Aspect: anatomical structure

Genes expressed here (22):
- Axin2 (axin 2): (TS28, RNA in situ)
- Cd24a (CD24a antigen): (TS28, RNA in situ)
- Cdh1 (cadherin 1): (TS28, RNA in situ); (TS28, immunohistochemistry) PMID:25968320
- Dnmt1 (DNA methyltransferase 1): (TS28, RNA in situ)
- Dnmt3b (DNA methyltransferase 3B): (TS28, RNA in situ)
- Kdm1a (lysine (K)-specific demethylase 1A): (TS28, RNA in situ)
- Lmo4 (LIM domain only 4): (TS28, immunohistochemistry) PMID:15805422
- Lrp5 (low density lipoprotein receptor-related protein 5): (TS28, RNA in situ)
- Mki67 (antigen identified by monoclonal antibody Ki 67): (TS28, immunohistochemistry) PMID:21624358
- Nkx3-1 (NK3 homeobox 1): (TS28, RNA in situ) PMID:10215624; (TS28, RNA in situ); 1 more
- Rspo1 (R-spondin 1): (TS28, RNA in situ)
- Rspo4 (R-spondin 4): (TS28, RNA in situ)
- Sprr1a (small proline-rich protein 1A): (TS28, RNA in situ)
- Trp63 (transformation related protein 63): (TS28, immunohistochemistry) PMID:21624358
- Tspo (translocator protein): (TS28, immunohistochemistry) PMID:24040265
- Wif1 (Wnt inhibitory factor 1): (TS28, RNA in situ)
- Wnt10a (WNT family member 10A): (TS28, RNA in situ)
- Wnt10b (WNT family member 10B): (TS28, RNA in situ)
- Wnt3a (WNT family member 3A): (TS28, RNA in situ)
- Wnt4 (WNT family member 4): (TS28, RNA in situ)
- Wnt6 (WNT family member 6): (TS28, RNA in situ)
- Wnt7b (WNT family member 7B): (TS28, RNA in situ)

Further genes annotated to more specific terms (2):
- Krt14 (keratin 14)
- Lef1 (lymphoid enhancer binding factor 1)
